Organism: Homo sapiens
Source: Harmonizome dataset Phosphosite Textmining Biological Term Annotations
Set type: biological term
Association: protein-biological term associations by occurrence of biological term in abstracts of publications describing phosphosite on protein
Measurement: association by text-mining

Genes (33):
POLR2F, STAT5A, RELA, CDK7, TP53, GTF2B, STAT5B, CDK9, H2AC13, STAT4, H3C1, MAPK14, STAT3, RAF1, MAPK3, H3-3A, CTDP1, SUPT5H, ABL1, JUN, CCNH, MNAT1, RPS6KA5, MEN1, MAPK1,
STAT1, POLR2A, KIT, PGR, CREB1, BRIP1, NPM1, AICDA

Gene set: rna-polymerase-ii
